Organism: Mus musculus
Source: Mouse Genome Informatics, Mammalian Phenotype annotations of single-gene genotypes

Genes whose perturbation gives this phenotype (10):
- Gabrb2 (gamma-aminobutyric acid type A receptor subunit beta 2): Gabrb2<tm1.1Twr>/Gabrb2<tm1.1Twr> PMID:17021187
- Gfi1 (growth factor independent 1 transcription repressor): Gfi1<tm1Sho>/Gfi1<tm1Sho> PMID:12441305
- Fgfr3 (fibroblast growth factor receptor 3): Fgfr3<tm1Dor>/Fgfr3<tm1Dor> PMID:8630492
- Gabrb3 (GABRB3, gamma-aminobutyric acid type A receptor subunit beta 3): Gabrb3<tm1Geh>/Gabrb3<tm1Geh> PMID:17021187
- Myo7a (myosin VIIA): Myo7a<sh1>/Myo7a<sh1> PMID:6627025
- Psap (prosaposin): Psap<tm1Suz>/Psap<tm1Suz> PMID:17167097
- Chrna10 (cholinergic receptor, nicotinic, alpha polypeptide 10): Chrna10<tm1Jbou>/Chrna10<tm1Jbou> PMID:18077337
- Gabra5 (gamma-aminobutyric acid type A receptor subunit alpha 5): Gabra5<tm1Twr>/Gabra5<tm1Twr> PMID:17021187
- Slitrk6 (SLIT and NTRK-like family, member 6): Slitrk6<tm1.1Jaru>/Slitrk6<tm1.1Jaru> PMID:19936227
- Chrna9 (cholinergic receptor, nicotinic, alpha polypeptide 9): Chrna9<tm1Bedv>/Chrna9<tm1Bedv> PMID:10402196

Phenotype: abnormal cochlear OHC efferent innervation pattern
any changes in the morphology or number of efferent terminals, occurring as clusters, in the cochlear OHC region; normally, medial olivocochlear neurons, which are primarily found in rostral and ventral periolivary regions, project mainly to the contralateral cochlea, and terminate directly on OHCs
Identifier: MP:0004632
Parent terms: is a abnormal cochlear outer hair cell morphology; is a abnormal cochlear sensory neuron innervation pattern
